Organism: Homo sapiens
Source: Human Phenotype Ontology gene annotations

Genes with this phenotype in their diseases (40):
- ACVRL1 (activin A receptor like type 1): Hereditary hemorrhagic telangiectasia (ORPHA:774, occasional)
- AGGF1 (angiogenic factor with G-patch and FHA domains 1): Capillary-lymphatic-venous malformation with segmental distribution (ORPHA:90308, frequent)
- AKT1 (AKT serine/threonine kinase 1): Proteus syndrome (ORPHA:744, frequent)
- C4A (complement C4A (Chido/Rodgers blood group)): Behçet disease (ORPHA:117, occasional)
- CBS (cystathionine beta-synthase): Homocystinuria due to cystathionine beta-synthase deficiency (ORPHA:394, frequent)
- CCR1 (C-C motif chemokine receptor 1): Behçet disease (ORPHA:117, occasional)
- CD55 (CD55 molecule (Cromer blood group)): protein-losing enteropathy (OMIM:226300)
- ENG (endoglin): Hereditary hemorrhagic telangiectasia (ORPHA:774, occasional)
- ERAP1 (endoplasmic reticulum aminopeptidase 1): Behçet disease (ORPHA:117, occasional)
- F13A1 (coagulation factor XIII A chain): thrombophilia due to thrombin defect (OMIM:188050)
- F2 (coagulation factor II, thrombin): thrombophilia due to thrombin defect (OMIM:188050)
- F8 (coagulation factor VIII): X-Linked Thrombophilia due to Factor VIII Defect (OMIM:301071, 3/6)
- FAS (Fas cell surface death receptor): Behçet disease (ORPHA:117, occasional)
- GDF2 (growth differentiation factor 2): Hereditary hemorrhagic telangiectasia (ORPHA:774, occasional)
- GNAQ (G protein subunit alpha q): Familial multiple nevi flammei (ORPHA:624, occasional); Sturge-Weber syndrome (ORPHA:3205, occasional)
- HABP2 (hyaluronan binding protein 2): thrombophilia due to thrombin defect (OMIM:188050)
- HLA-B (major histocompatibility complex, class I, B): Behçet disease (ORPHA:117, occasional)
- IFNGR1 (interferon gamma receptor 1): Behçet disease (ORPHA:117, occasional)
- IL10 (interleukin 10): Behçet disease (ORPHA:117, occasional)
- IL12A (interleukin 12A): Behçet disease (ORPHA:117, occasional)
- IL12A-AS1 (IL12A antisense RNA 1): Behçet disease (ORPHA:117, occasional)
- IL23R (interleukin 23 receptor): Behçet disease (ORPHA:117, occasional)
- JAK2 (Janus kinase 2): Polycythemia vera (ORPHA:729, occasional)
- KCNJ5 (potassium inwardly rectifying channel subfamily J member 5): long QT syndrome 13 (OMIM:613485, 1/9)
- KLRC4 (killer cell lectin like receptor C4): Behçet disease (ORPHA:117, occasional)
- MEFV (MEFV innate immunity regulator, pyrin): Behçet disease (ORPHA:117, occasional)
- MMACHC (metabolism of cobalamin associated C): Methylmalonic acidemia with homocystinuria, type cblC (ORPHA:79282, very rare)
- MTHFR (methylenetetrahydrofolate reductase): thrombophilia due to thrombin defect (OMIM:188050)
- PIGA (phosphatidylinositol glycan anchor biosynthesis class A): Paroxysmal nocturnal hemoglobinuria (ORPHA:447, occasional)
- PIK3CA (phosphatidylinositol-4,5-bisphosphate 3-kinase catalytic subunit alpha): Capillary-lymphatic-venous malformation with segmental distribution (ORPHA:90308, frequent)
- PLP1 (proteolipid protein 1): Spastic paraplegia type 2 (ORPHA:99015, occasional)
- PROC (protein C, inactivator of coagulation factors Va and VIIIa): thrombophilia due to protein C deficiency, autosomal recessive (OMIM:612304); Severe hereditary thrombophilia due to congenital protein C deficiency (ORPHA:745, occasional); thrombophilia due to protein C deficiency, autosomal dominant (OMIM:176860)
- PROS1 (protein S): Severe hereditary thrombophilia due to congenital protein S deficiency (ORPHA:743, occasional); thrombophilia due to protein S deficiency, autosomal recessive (OMIM:614514); thrombophilia due to protein S deficiency, autosomal dominant (OMIM:612336)
- RHAG (Rh associated glycoprotein): overhydrated hereditary stomatocytosis (OMIM:185000, 2/4)
- SERPINC1 (serpin family C member 1): hereditary antithrombin deficiency (OMIM:613118); Hereditary thrombophilia due to congenital antithrombin deficiency (ORPHA:82, frequent)
- SMAD4 (SMAD family member 4): Hereditary hemorrhagic telangiectasia (ORPHA:774, occasional)
- STAT4 (signal transducer and activator of transcription 4): Behçet disease (ORPHA:117, occasional)
- THBD (thrombomodulin): thrombomodulin-related bleeding disorder (OMIM:614486, 1/2)
- TLR4 (toll like receptor 4): Behçet disease (ORPHA:117, occasional)
- UBAC2 (UBA domain containing 2): Behçet disease (ORPHA:117, occasional)

Phenotype: Pulmonary embolism
An embolus (that is, an abnormal particle circulating in the blood) located in the pulmonary artery and thereby blocking blood circulation to the lung. Usually the embolus is a blood clot that has developed in an extremity (for instance, a deep venous thrombosis), detached, and traveled through the circulation before becoming trapped in the pulmonary artery.
Identifier: HP:0002204
Synonyms: Blood clot in artery of lung
Parent terms: is a Abnormality of pulmonary circulation
